Organism: Mus musculus
Source: Enrichr library MGI Mammalian Phenotype Level 4 2024
Set type: genes associated with a phenotype
Resource: http://www.informatics.jax.org/

Genes (46):
- Inpp5d (inositol polyphosphate-5-phosphatase D)
- Ebf1 (early B cell factor 1)
- Stat5b (signal transducer and activator of transcription 5B)
- Usp18 (ubiquitin specific peptidase 18)
- Ptprc (protein tyrosine phosphatase receptor type C)
- Themis (thymocyte selection associated)
- Cd79b (CD79B antigen)
- Kmt2a (lysine (K)-specific methyltransferase 2A)
- Lck (lck proto-oncogene, Src family tyrosine kinase)
- Bcl2 (B cell leukemia/lymphoma 2)
- Map3k14 (mitogen-activated protein kinase kinase kinase 14)
- Btrc (beta-transducin repeat containing protein)
- Lta (lymphotoxin A)
- Jak3 (Janus kinase 3)
- Ccr6 (C-C motif chemokine receptor 6)
- Il2rg (interleukin 2 receptor, gamma chain)
- Prkdc (protein kinase, DNA activated, catalytic polypeptide)
- Polm (polymerase (DNA directed), mu)
- Kdelr1 (KDEL (Lys-Asp-Glu-Leu) endoplasmic reticulum protein retention receptor 1)
- Elf4 (E74 like ETS transcription factor 4)
- Nfkbiz (nuclear factor of kappa light polypeptide gene enhancer in B cells inhibitor, zeta)
- Bcl3 (B cell leukemia/lymphoma 3)
- Foxp3 (forkhead box P3)
- Was (Wiskott-Aldrich syndrome)
- Srpx (sushi-repeat-containing protein)
- Hax1 (HCLS1 associated X-1)
- Ltbr (lymphotoxin B receptor)
- Dock2 (dedicator of cyto-kinesis 2)
- Prdx1 (peroxiredoxin 1)
- Trp53 (transformation related protein 53)
- Atm (ataxia telangiectasia mutated)
- Cdkn2b (cyclin dependent kinase inhibitor 2B)
- Ppp3cb (protein phosphatase 3, catalytic subunit, beta isoform)
- Tnfsf13b (tumor necrosis factor (ligand) superfamily, member 13b)
- Adam28 (a disintegrin and metallopeptidase domain 28)
- Il2rb (interleukin 2 receptor, beta chain)
- Lmbr1l (limb region 1 like)
- C9orf72 (C9orf72, member of C9orf72-SMCR8 complex)
- Lat (linker for activation of T cells)
- Dtx1 (deltex 1, E3 ubiquitin ligase)
- Nup210 (nucleoporin 210)
- Lyst (lysosomal trafficking regulator)
- Lbr (lamin B receptor)
- Il2 (interleukin 2)
- Il15 (interleukin 15)
- Mxi1 (MAX interactor 1, dimerization protein)

Set: Abnormal Lymphocyte Morphology MP:0002619
